# lactoylglutathione lyase activity

Organism: Pseudomonas aeruginosa PAO1
Source: Gene Ontology annotations
Aspect: molecular function
Evidence codes: IBA biological aspect of ancestor; IDA direct assay; IEA electronic annotation

Catalysis of the reaction: (R)-S-lactoylglutathione = glutathione + methylglyoxal.

Genes annotated directly (3):
- gloA2 (lactoylglutathione lyase): enables, IEA; IBA
- gloA: enables, IDA PMID:17513180; IEA
- gloA1 (lactoylglutathione lyase): enables, IEA; IBA

Identifier: GO:0004462
Parent terms: is a carbon-sulfur lyase activity
